PMC7999074 F2
Homo sapiens, Enrichr library PFOCR Pathways 2023

Study: PMC7999074
Set type: genes read from a pathway figure of a published paper
Resource: https://pfocr.wikipathways.org/

Genes (19):
FAS, PGK1, HK2, MTOR, PDK1, SLC7A5, GOT1, PFKP, TAFAZZIN, PFKL, SLC1A5, OGT, SLC1A3, HMGCR, PSAT1, HK1, LDHA, SLC38A1, PFKFB4
